Organism: Homo sapiens
Source: MSigDB 2026.2.Hs, GO biological process

Members (6):
- AGRN (agrin)
- MYOC (myocilin)
- NDRG4 (NDRG family member 4)
- NRCAM (neuronal cell adhesion molecule)
- SCLT1 (sodium channel and clathrin linker 1)
- SPTBN4 (spectrin beta, non-erythrocytic 4)

Gene set: GOBP_CLUSTERING_OF_VOLTAGE_GATED_SODIUM_CHANNELS
clustering of voltage-gated sodium channels
Exact source: GO:0045162
